# TRAIL binding

Organism: Homo sapiens
Source: miEAA, miRPathDB GO Molecular function mature

microRNAs (7):
hsa-miR-3152-5p, hsa-miR-6731-5p, hsa-miR-6778-5p, hsa-miR-34a-5p, hsa-miR-3605-5p, hsa-miR-1233-5p, hsa-miR-8085
